# Uniparental disomy of chromosome 11

Organism: Homo sapiens
Source: Enrichr library Rare Diseases AutoRIF Gene Lists
Set type: genes associated with a disease
Resource: https://amp.pharm.mssm.edu/geneshot/

Genes (16):
CTNNB1 MEIS1 PAX3 ABCC8 SLC3A1 SLC7A9 SIX1 IGF2 NRAS WT1 OSR1 SDHD HRAS FOXD1 OSR2 CCND1
